oxidoreductase activity, acting on the CH-CH group of donors
Dictyostelium discoideum, Gene Ontology annotations

Catalysis of an oxidation-reduction (redox) reaction in which a CH-CH group acts as a hydrogen or electron donor and reduces a hydrogen or electron acceptor.

Identifier: GO:0016627
Parent terms: is a oxidoreductase activity
Child terms with annotated genes: succinate dehydrogenase activity (3); dihydroorotate dehydrogenase activity (1); oxidoreductase activity, acting on the CH-CH group of donors, NAD or NADP as acceptor (14); oxidoreductase activity, acting on the CH-CH group of donors, oxygen as acceptor (13); oxidoreductase activity, acting on the CH-CH group of donors, quinone or related compound as acceptor (3); oxidoreductase activity, acting on the CH-CH group of donors, with a flavin as acceptor (6); protoporphyrinogen oxidase activity (1)
Aspect: molecular function
Evidence codes: IEA electronic annotation

Genes annotated directly: enables, IEA (20):
acad8 acadsb acoA DDB_G0270352 DDB_G0270990 DDB_G0271340 DDB_G0274585 DDB_G0276065 DDB_G0276245 DDB_G0277477 DDB_G0284423 DDB_G0286669 DDB_G0288735 DDB_G0289993 gcdh gpsn2 ivdA pyd1 pyr4 sdhA

Further genes annotated to more specific terms (16):
- DDB_G0267448 (erg4/erg24 family protein)
- DDB_G0276545 (hypothetical protein)
- DDB_G0277081 (hypothetical protein)
- DDB_G0280411 (hypothetical protein)
- DDB_G0286305 (zinc-containing alcohol dehydrogenase)
- DDB_G0286309 (zinc-containing alcohol dehydrogenase)
- dus1l (tRNA-dihydrouridine synthase 1-like protein)
- dus2l (tRNA-dihydrouridine synthase 2-like protein)
- dus3l (CCCH-type zinc finger-containing protein)
- dus4l (tRNA-dihydrouridine synthase 4-like protein)
- erg24 (Delta-sterol reductase)
- hemF (coproporphyrinogen III oxidase)
- hemG (protoporphyrinogen oxidase)
- mecr (2-enoyl thioester reductase)
- sdhB (complex II, iron-sulfur protein subunit)
- sdhC (complex II, cytochrome b560 subunit)
